Disease: autosomal dominant nebulin-related myopathy
Species: Homo sapiens
Database: GenCC gene-disease validity submissions
Identifier: MONDO:1010152

Genes (1):
- NEB (nebulin): moderate (autosomal dominant, ClinGen) PMID:11309420 PMID:12064939
